GO term: phosphatase complex
Species: Saccharomyces cerevisiae S288C
Database: Gene Ontology annotations
Description: A protein complex which is capable of phosphatase activity.
Identifier: GO:1903293
Parent terms: is a catalytic complex
Child terms with annotated genes: protein serine/threonine phosphatase complex (33); m7G(5')pppN diphosphatase complex (1); RNA polymerase II termination complex (2)
Aspect: cellular component
Evidence codes: IDA direct assay; IPI physical interaction

Genes annotated directly (2):
- PSR1 (phosphatase): part of, IDA PMID:12090248; IPI PMID:12090248
- WHI2 (Whi2p): part of, IDA PMID:12090248; IPI PMID:12090248

Further genes annotated to more specific terms (36):
- BNI4 (Bni4p)
- BUD14 (protein phosphatase regulator BUD14)
- CDC55 (protein phosphatase 2A regulatory subunit CDC55)
- CMP2 (calcineurin catalytic subunit A)
- CNA1 (calcineurin catalytic subunit A)
- CNB1 (calcineurin regulatory subunit B)
- CSS1 (Css1p)
- DCS1 (5'-(N(7)-methyl 5'-triphosphoguanosine)-(mRNA) diphosphatase)
- FIN1 (Fin1p)
- GAC1 (protein phosphatase regulator GAC1)
- GIP1 (protein phosphatase regulator GIP1)
- GIP2 (Gip2p)
- GLC7 (type 1 serine/threonine-protein phosphatase catalytic subunit GLC7)
- NEM1 (Nem1-Spo7 phosphatase catalytic subunit NEM1)
- PIG1 (protein phosphatase regulator PIG1)
- PIG2 (putative protein phosphatase regulator PIG2)
- PPH21 (phosphoprotein phosphatase 2A catalytic subunit PPH21)
- PPH22 (phosphoprotein phosphatase 2A catalytic subunit PPH22)
- PPH3 (phosphoprotein phosphatase PP4 catalytic subunit PPH3)
- PSY2 (Psy2p)
- PSY4 (Psy4p)
- RAI1 (decapping nuclease)
- RAT1 (ssRNA exonuclease RAT1)
- REG1 (protein phosphatase regulator REG1)
- REG2 (protein phosphatase regulator REG2)
- RRD1 (peptidylprolyl isomerase RRD1)
- RRD2 (peptidylprolyl isomerase RRD2)
- RTS1 (protein phosphatase 2A regulatory subunit RTS1)
- SAP155 (Sap155p)
- SAP190 (Sap190p)
- SDS22 (type 1 protein phosphatase-activating protein SDS22)
- SIT4 (type 2A-related serine/threonine-protein phosphatase SIT4)
- SPO7 (Nem1-Spo7 phosphatase regulatory subunit SPO7)
- TAP42 (Tap42p)
- TPD3 (protein phosphatase 2A structural subunit TPD3)
- YPI1 (type 1 protein phosphatase-activating protein YPI1)
